Organism: Caenorhabditis elegans
Source: Gene Ontology annotations
Aspect: biological process
Evidence codes: IBA biological aspect of ancestor; IEA electronic annotation; IMP mutant phenotype

Genes annotated directly (1):
- rho-1 (Ras-like GTP-binding protein rhoA): involved in, IMP PMID:16580995; IEA

Genes annotated directly: involved in, IBA (4):
ani-3, ani-1, ani-2, rtkn-1

Further genes annotated to more specific terms (1):
pes-7

GO term: actomyosin contractile ring assembly
The process of assembly of a ring composed of actin, myosin, and associated proteins that will function in cytokinesis.
Identifier: GO:0000915
Synonyms: contractile ring assembly; cytokinesis, actomyosin contractile ring assembly
Parent terms: is a assembly of actomyosin apparatus involved in cytokinesis; is a actomyosin contractile ring organization
Child terms with annotated genes: mitotic actomyosin contractile ring assembly (1); actomyosin contractile ring assembly actin filament organization (1)
